Organism: Homo sapiens
Source: Alliance of Genome Resources disease annotations
Evidence codes: IAGP association of genotype and phenotype; IEA electronic annotation

Associated genes (3):
- RPSA (ribosomal protein SA): implicated via orthology, IEA based on Rpsa (Mmu)
- RPSA2 (ribosomal protein SA 2): implicated via orthology, IEA based on Rpsa (Mmu)
- TMEM43 (transmembrane protein 43): implicated via orthology, IEA based on Tmem43 (Dme) | implicated, IAGP

Disease: arrhythmogenic right ventricular dysplasia 5
An arrhythmogenic right ventricular dysplasia that has material basis in heterozygous mutation in the TMEM43 gene on chromosome 3p25.
Identifier: DOID:0110074
Synonyms: arrhythmogenic right ventricular cardiomyopathy 5; ARRHYTHMOGENIC RIGHT VENTRICULAR CARDIOMYOPATHY, TYPE 5; arrhythmogenic right ventricular dysplasia, type 5; ARVC5; ARVD5; familial arrhythmogenic right ventricular dysplasia 5
Parent terms: is a arrhythmogenic right ventricular cardiomyopathy; is a autosomal dominant disease
